Organism: Sus scrofa
Source: Gene Ontology annotations
Aspect: biological process
Evidence codes: IEA electronic annotation

Genes annotated directly (2):
- HEY2 (hes related family bHLH transcription factor with YRPW motif 2): involved in, IEA
- NOTCH1 (notch receptor 1): involved in, IEA

Further genes annotated to more specific terms (1):
DLL1

GO term: arterial endothelial cell differentiation
The process in which a relatively unspecialized endothelial cell acquires specialized features of an arterial endothelial cell, a thin flattened cell that lines the inside surfaces of arteries.
Identifier: GO:0060842
Parent terms: is a blood vessel endothelial cell differentiation
Child terms with annotated genes: arterial endothelial cell fate commitment (1)
